microRNA set: Palm2
Species: Mus musculus
Database: miEAA, miRTarBase mature

microRNAs (10):
- mmu-miR-592-5p
- mmu-miR-466n-5p
- mmu-miR-466k
- mmu-miR-30e-5p
- mmu-miR-466l-5p
- mmu-miR-466d-5p
- mmu-miR-466i-5p
- mmu-miR-669n
- mmu-miR-5119
- mmu-miR-342-3p
